# PBB12

Organism: Homo sapiens
Source: LncTarD

Negatively regulated targets (2):
- hsa-miR-204-5p: Osteosarcoma, sponge, cell proliferation(+);cell invasion(+); PMID 31894336
- KLF4 (KLF transcription factor 4): Osteosarcoma, ceRNA(has-miR-204-5p), cell proliferation(+);cell invasion(+); PMID 31894336
